Pathway: peptide and protein hormone signaling pathway
Species: Homo sapiens
Database: Rat Genome Database Pathway Ontology annotations
Identifier: PW:0000467
Parent terms: is a hormone signaling pathway
Child terms with annotated genes: insulin signaling pathway (166); insulin-like growth factor signaling pathway (38); angiotensin signaling pathway (40); leptin system pathway (11); melanocortin system pathway (24); apelin signaling pathway (2); natriuretic peptide signaling pathway (6); vasopressin signaling pathway (58); corticotropin-releasing hormone signaling pathway (12); oxytocin signaling pathway (4); endothelin signaling pathway (65); altered peptide and protein hormone signaling pathway (10); ghrelin system pathway (2); growth hormone signaling pathway (2); adiponectin signaling pathway (3); somatostatin signaling pathway (7); orexin/hypocretin signaling pathway (6); glucagon signaling pathway (5); erythropoietin signaling pathway (34); gonadotropin-releasing hormone signaling pathway (101); luteinizing hormone signaling pathway (11); follicle-stimulating hormone signaling pathway (12); parathyroid hormone family signaling pathway (8)
Further genes annotated only to more specific terms: 444
Evidence codes: ISO sequence orthology

Genes annotated directly (1):
- LHCGR (luteinizing hormone/choriogonadotropin receptor): ISO PMID:2502842
